GO term: futile creatine cycle
Species: Gallus gallus
Database: Gene Ontology annotations
Description: The phosphorylation and dephosphorylation of creatine in a futile cycle, which dissipates the high energy charge of phosphocreatine as heat without performing any mechanical or chemical work. The futile creatine cycle takes place in thermogenic fat cells and is part of adaptive thermogenesis.
Identifier: GO:0140651
Parent terms: is a metabolic process; part of adaptive thermogenesis
Aspect: biological process
Evidence codes: IEA electronic annotation

Genes annotated directly (1):
- ALPL (alkaline phosphatase, biomineralization associated): involved in, IEA
